# autosomal dominant nonsyndromic deafness 27

Organism: Homo sapiens
Source: Alliance of Genome Resources disease annotations
Evidence codes: IAGP association of genotype and phenotype

An autosomal dominant nonsyndromic deafness that has material basis in variation in the chromosome region 4q12-q13.1.

Associated genes (1):
- REST (RE1 silencing transcription factor): implicated, IAGP

Identifier: DOID:0110556
Synonyms: autosomal dominant deafness 27; autosomal dominant nonsyndromic hearing loss 27; DFNA27
Parent terms: is a autosomal dominant nonsyndromic deafness
